Organism: Drosophila melanogaster
Source: Gene Ontology annotations
Aspect: biological process
Evidence codes: IBA biological aspect of ancestor

Genes annotated directly (1):
- Tfb5 (Transcription factor B5): involved in, IBA

GO term: nucleotide-excision repair, preincision complex assembly
The aggregation, arrangement and bonding together of proteins on DNA to form the multiprotein complex involved in damage recognition, DNA helix unwinding, and endonucleolytic cleavage at the site of DNA damage. This assembly occurs before the phosphodiester backbone of the damaged strand is cleaved 3' and 5' of the site of DNA damage.
Identifier: GO:0006294
Synonyms: nucleotide-excision repair, preincision complex formation
Parent terms: is a protein-DNA complex assembly; part of nucleotide-excision repair
